OMBRABULIN
Homo sapiens, DGIdb

Targets (15):
- TUBB (tubulin beta class I): inhibitor; ChEMBL
- TUBA3C (tubulin alpha 3c): inhibitor; ChEMBL
- TUBA1B (tubulin alpha 1b): inhibitor; ChEMBL
- TUBA4A (tubulin alpha 4a): inhibitor; ChEMBL
- TUBB6 (tubulin beta 6 class V): inhibitor; ChEMBL
- TUBA3E (tubulin alpha 3e): inhibitor; ChEMBL
- TUBA1C (tubulin alpha 1c): inhibitor; ChEMBL
- TUBB2A (tubulin beta 2A class IIa): inhibitor; ChEMBL
- TUBB2B (tubulin beta 2B class IIb): inhibitor; ChEMBL
- TUBB4A (tubulin beta 4A class IVa): inhibitor; ChEMBL
- TUBB8 (tubulin beta 8 class VIII): inhibitor; ChEMBL
- TUBA1A (tubulin alpha 1a): inhibitor; ChEMBL
- TUBB3 (tubulin beta 3 class III): inhibitor; ChEMBL
- TUBB1 (tubulin beta 1 class VI): inhibitor; ChEMBL, TdgClinicalTrial
- TUBB4B (tubulin beta 4B class IVb): inhibitor; ChEMBL
